septin complex (GO:0031105)
Mus musculus, miEAA, GO Annotations indirect mature

microRNAs (56):
mmu-miR-1187 mmu-miR-1198-5p mmu-miR-124-3p mmu-miR-136-5p mmu-miR-149-5p mmu-miR-15a-5p mmu-miR-181a-5p mmu-miR-185-5p mmu-miR-1904 mmu-miR-1941-3p mmu-miR-1b-5p mmu-miR-223-3p mmu-miR-26a-5p mmu-miR-297a-5p mmu-miR-297b-3p mmu-miR-297b-5p mmu-miR-297c-5p mmu-miR-301b-3p mmu-miR-3072-3p mmu-miR-3076-5p mmu-miR-3084-3p mmu-miR-3110-5p mmu-miR-323-3p mmu-miR-329-3p mmu-miR-340-5p
mmu-miR-342-3p mmu-miR-3473a mmu-miR-362-3p mmu-miR-377-3p mmu-miR-466a-3p mmu-miR-466a-5p mmu-miR-466b-3p mmu-miR-466c-3p mmu-miR-466d-3p mmu-miR-466e-3p mmu-miR-466e-5p mmu-miR-466f-3p mmu-miR-466i-3p mmu-miR-466m-3p mmu-miR-466n-3p mmu-miR-466o-3p mmu-miR-466p-3p mmu-miR-466p-5p mmu-miR-467g mmu-miR-511-3p mmu-miR-5136 mmu-miR-541-5p mmu-miR-544-3p mmu-miR-568 mmu-miR-669f-3p
mmu-miR-669m-3p mmu-miR-703 mmu-miR-760-3p mmu-miR-7b-5p mmu-miR-875-5p mmu-miR-882
